GO term: DNA methylation-dependent constitutive heterochromatin formation
Species: Mus musculus
Database: Gene Ontology annotations
Description: Formation of constitutive heterochromatin by a pathway that includes methylation of genomic DNA such as CpG islands.
Identifier: GO:0006346
Synonyms: DNA methylation-dependent heterochromatin assembly; DNA methylation-dependent heterochromatin formation
Parent terms: is a constitutive heterochromatin formation
Child terms with annotated genes: gene silencing by piRNA-directed DNA methylation (18)
Aspect: biological process
Evidence codes: IBA biological aspect of ancestor; IDA direct assay; IEA electronic annotation; IGI genetic interaction; IMP mutant phenotype; ISO sequence orthology; ISS sequence or structural similarity

Genes annotated directly (21):
- Atf7ip (activating transcription factor 7 interacting protein): involved in, ISS; IEA; ISO
- Baz2a (bromodomain adjacent to zinc finger domain, 2A): involved in, IDA PMID:12198165
- Bend3 (BEN domain containing 3): involved in, IEA; ISO
- Bmi1 (Bmi1 proto-oncogene, polycomb ring finger): acts upstream of or within, IMP (has input Sfrp1; has input Fas) PMID:24105743
- Ctcf (CCCTC-binding factor): acts upstream of or within, IMP (has input Sfrp1; has input Fas) PMID:24105743
- Dnmt1 (DNA methyltransferase 1): involved in, IDA PMID:10615135; IEA
- Dnmt3a (DNA methyltransferase 3A): acts upstream of or within, IGI with Dnmt3b (has input Pou5f1) PMID:17938196; IGI with Dnmt3b (has input Nanog) PMID:17938196 | involved in, IEA; ISO
- Dnmt3b (DNA methyltransferase 3B): acts upstream of or within, IGI with Dnmt3a (has input Pou5f1) PMID:17938196; IGI with Dnmt3a (has input Nanog) PMID:17938196
- Dnmt3l (DNA methyltransferase 3-like): involved in, IMP PMID:24074865; IEA
- Ehmt1 (euchromatic histone methyltransferase 1): involved in, IDA PMID:18818694; IEA
- Ehmt2 (euchromatic histone lysine N-methyltransferase 2): involved in, IDA PMID:18818694; IEA
- Ezh2 (enhancer of zeste 2 polycomb repressive complex 2 subunit): acts upstream of or within, IMP (has input Sfrp1; has input Fas) PMID:24105743
- Hdac1 (histone deacetylase 1): involved in, IEA; ISO
- Hells (helicase, lymphoid specific): involved in, IMP PMID:15647320; IBA
- Kmt2b (lysine (K)-specific methyltransferase 2B): acts upstream of or within, IMP (occurs in oocyte) PMID:20808952
- Mbd2 (methyl-CpG binding domain protein 2): involved in, IBA; IEA; ISO
- Ppm1d (protein phosphatase 1D magnesium-dependent, delta isoform): involved in, IDA PMID:24135283
- Setdb1 (SET domain, bifurcated 1): involved in, IMP PMID:20164836; ISS; IEA; ISO
- Smarca5 (SNF2 related chromatin remodeling ATPase 5): involved in, IDA PMID:12198165
- Tex15 (testis expressed gene 15 meiosis and synapsis associated): acts upstream of or within positive effect, IMP PMID:32381626
- Trim28 (tripartite motif-containing 28): involved in, IMP PMID:20164836; IEA; ISO

Genes annotated directly: involved in, IBA (4):
- Mbd1 (methyl-CpG binding domain protein 1)
- Mbd3 (methyl-CpG binding domain protein 3)
- Mbd3l1 (methyl-CpG binding domain protein 3-like 1)
- Suz12 (SUZ12 polycomb repressive complex 2 subunit)

Complexes and other annotated entities (1):
- NoRC chromatin remodelling complex: involved in, IDA PMID:12198165

Further genes annotated to more specific terms (14):
Ddx4, Dnmt3c, Fkbp6, Gm52993, Mael, Mov10l1, Piwil2, Piwil4, Spin1, Spocd1, Tdrd1, Tdrd12, Tdrd5, Tdrd9
